Organism: Homo sapiens
Source: Harmonizome dataset HMDB Metabolites of Enzymes
Set type: metabolite
Association: protein-metabolite associations by manual literature curation
Measurement: association by literature curation

Genes (34):
- APOA1 (apolipoprotein A1)
- APOA4 (apolipoprotein A4)
- APOA5 (apolipoprotein A5)
- APOB (apolipoprotein B)
- APOC3 (apolipoprotein C3)
- APOE (apolipoprotein E)
- CD36 (CD36 molecule (CD36 blood group))
- CEL (carboxyl ester lipase)
- CES1 (carboxylesterase 1)
- CETP (cholesteryl ester transfer protein)
- CPT1A (carnitine palmitoyltransferase 1A)
- CPT1B (carnitine palmitoyltransferase 1B)
- CPT2 (carnitine palmitoyltransferase 2)
- DGAT1 (diacylglycerol O-acyltransferase 1)
- DGAT2 (diacylglycerol O-acyltransferase 2)
- LIPA (lipase A, lysosomal acid type)
- LIPC (lipase C, hepatic type)
- LIPE (lipase E, hormone sensitive type)
- LIPF (lipase F, gastric type)
- LIPG (lipase G, endothelial type)
- LPL (lipoprotein lipase)
- MGLL (monoglyceride lipase)
- MOGAT1 (monoacylglycerol O-acyltransferase 1)
- MOGAT2 (monoacylglycerol O-acyltransferase 2)
- MOGAT3 (monoacylglycerol O-acyltransferase 3)
- MTTP (microsomal triglyceride transfer protein)
- P4HB (prolyl 4-hydroxylase subunit beta)
- PLB1 (phospholipase B1)
- PNLIP (pancreatic lipase)
- PNLIPRP1 (pancreatic lipase related protein 1)
- PNLIPRP2 (pancreatic lipase related protein 2 (gene/pseudogene))
- PNPLA3 (patatin like domain 3, 1-acylglycerol-3-phosphate O-acyltransferase)
- PNPLA4 (patatin like domain 4, phospholipase and triacylglycerol lipase)
- SLC27A1 (solute carrier family 27 member 1)

Set: TG(20:4(8Z,11Z,14Z,17Z)/20:4(5Z,8Z,11Z,14Z)/20:5(5Z,8Z,11Z,14Z,17Z))
Link: http://www.hmdb.ca/metabolites/HMDB55632
